partial lipodystrophy
Caenorhabditis elegans, Alliance of Genome Resources disease annotations

A lipodystrophy that is characterized by partial loss of adipose tissue.

Identifier: DOID:0080299
Synonyms: APLD; Barraquer-Simons Syndrome; Lipodystrophy, Cephalothoracic Type; partial lipodystrophy, acquired; progressive partial lipodystrophy
Parent terms: is a lipodystrophy
Child terms with annotated genes: familial partial lipodystrophy (13)
Evidence codes: IEA electronic annotation

Associated genes (6):
- ifa-1 (Intermediate filament protein A;Intermediate filament protein ifa-1): implicated via orthology, IEA based on LMNB2 (Hsa)
- ifa-3 (Intermediate filament protein ifa-3): implicated via orthology, IEA based on LMNB2 (Hsa)
- ifb-2 (Intermediate filament protein ifb-2): implicated via orthology, IEA based on LMNB2 (Hsa)
- ifc-1 (Intermediate filament protein ifc-1): implicated via orthology, IEA based on LMNB2 (Hsa)
- lmn-1 (Lamin-1): implicated via orthology, IEA based on LMNB2 (Hsa)
- mua-6 (Intermediate filament protein ifa-2): implicated via orthology, IEA based on LMNB2 (Hsa)

Further genes annotated to more specific terms (7):
- cav-1 (Caveolin;Caveolin-1)
- cav-2 (Caveolin-2)
- fce-1 (CAAX prenyl protease 1 homolog)
- hosl-1 (Hormone-sensitive lipase)
- lin-12 (lin-12/Notch intracellular domain)
- octr-1 (G-protein coupled receptors family 1 profile domain-containing protein)
- sex-1 (Steroid hormone receptor family member cnr14)
